Organism: Mus musculus
Source: miEAA, miRWalk Diseases mature

microRNAs (1):
mmu-miR-125b-5p

microRNA set: Carcinoma Embryonal
